GO term: peroxisome proliferator activated receptor binding
Species: Gallus gallus
Database: Gene Ontology annotations
Description: Binding to a peroxisome proliferator activated receptor, alpha, beta or gamma.
Identifier: GO:0042975
Synonyms: PPAR binding
Parent terms: is a signaling receptor binding
Aspect: molecular function
Evidence codes: IBA biological aspect of ancestor; IEA electronic annotation

Genes annotated directly (4):
- ASXL1 (additional sex combs like 1, transcriptional regulator): enables, IBA
- ASXL2 (additional sex combs like 2, transcriptional regulator): enables, IBA; IEA
- ASXL3 (additional sex combs like 3, transcriptional regulator): enables, IBA
- MED1 (mediator complex subunit 1): enables, IEA
